Organism: Mus musculus
Source: Enrichr library Allen Brain Atlas
Set type: genes expressed above or below the brain average in a brain structure
Resource: http://www.brain-map.org/

Up-regulated or higher (301):
Ets1 Cyp2e1 ZNF595 Adgrg7 Or51a7 Dtna Ppp1r3a Dapl1 Steap4 Mxd3 Ampd3 Asb2 Itpripl1 Or1n2 Btg4 Nr1h3 Aga Ptpn7 Yipf7 Slc35d2 Rgs3 Rhbdf2 Gk2 Pag1 Zbtb39
Pcsk4 Susd3 Klkb1 Igsf1 Ddx3y Cdhr2 Adam29 Kctd5 Ccl24 Col4a3 Sostdc1 Mms19 Il21 Pnpla1 Stil Cep70 Cmtm7 Serpinb13 Folr1 Efs Pcdhb5 Siglec1 Oas1b LOC81691 Cideb
Mapk1ip1l Tmprss11a Adam28 Crebzf Pomc Vars2 Dock7 AW554918 Arhgap45 Or9a2 Zcchc4 Ffar2 Wdr86 Tmem229a Ints9 Marchf3 Pltp Crhr2 Yipf6 OR51T1 Tmem237 Tgif2lx1 Snx22 Steap1 Nrtn
Nme3 Rps27l Zbtb5 Cytip Frem1 Zfp28 Pate2 Cutc Slco1c1 Pip5k1b Rbl1 C11ORF88 Cacna1s Lat Klhl21 C1ORF100 G3bp1 Tmem205 ADH1C Kcnq4 Sh2d1a Tbc1d9 Ceacam20 Tram1l1 Prg2
Tlx1 Spem1 Agpat2 Cdc25c Pcdhgb7 Kptn Sart1 Mcm3 Ubap1 ZNF267 Usp25 Clec12a Catsperg2 Eng Lrp5 Cldn2 Rbpms2 Spag6 Ebna1bp2 Ctsk Lgals3bp Fabp4 Ccr4 Pemt Slco5a1
Ctsc Pdgfrb Sumo3 Dcaf4 Dsg3 Tmem181a Wtip Ggcx Bgn Foxa1 ZNF275 Fance Mettl4 Hp Plin4 Fzd4 SAA2-SAA4 Xkr8 Hadha Inhbe Eya3 Efemp1 Ndp Pou2af1 Prdm9
Wfdc8 C9ORF9 Pipox Osbpl1a Msx1 Klf4 Foxd1 HIST1H2BI Als2cl Hoxd8 Clhc1 Mipol1 Cab39l Higd1c Clec1a Itih2 Cep57 Papss2 Plin1 C20ORF173 Aqp1 Nrm Cpb2 Gpr55 Prlhr
Svep1 Pkd2 Med8 Mmp28 Dtymk Kank2 Ildr1 Clec14a Klk10 Atr Slc25a35 Acacb Zan Med1 Dpy19l4 Kyat3 Ifitm3 Asb9 C1d Sun5 Rpia Wdhd1 C1ORF228 Glyat Pcdhgb6
Sema3b Fam178b Mcat Tspo Btc Ccdc158 Bmx Rin3 Heatr6 Prdm1 Ccdc13 Hnf4a Shd Slc26a1 Igfbp3 Acaa2 Fam76b Wfdc2 Srd5a1 Aloxe3 Traf4 Caps2 Serpini2 Lpar6 Or6k2
Dek Ccr9 Zfp551 Ccr6 Thada Gp1ba Neurod4 C11ORF84 Ing5 Mr1 Gosr1 C17ORF53 Ncr1 Ston1 Rpl27 Timm17a Phospho2 Mcoln3 TMEM110-MUSTN1 Lrp10 Ccl4 Irf1 Slc2a5 Bst1 Calml4
Nat2 Ermap Tcp11x2 C7ORF62 Ino80c Sms Rhod Mmut Morc4 Fetub Acadsb Sod3 Efhd1 Tekt1 Svopl Thbd Fmo5 ZNF658 Hjv Parp16 Ak3 Acoxl Trim24 Tnfsf13 Myh13
Utp4 Ca12 Lat2 Dpep2 C6ORF165 Fbln1 Slc35e3 Tktl1 Tgm5 Gngt1 Prpf4 Prf1 Cenpk Sp110 Agmo Slc24a5 Il6 Kl Hars2 Gsto1 F2rl2 Tcl1 Cpsf4l Arpc1b Dnajc5g
Hax1

Down-regulated or lower (300):
Strap, Cyc1, Tcta, Ypel2, S1pr1, Mdh2, Vash1, Kpnb1, Jam3, Ube2o, Il1rapl1, Eef1a2, Lamp1, Oaz1, Rpl17, Ap1s1, Disp2, Rap1gds1, Tceal6, Ywhag, Malt1, Sos1, Pnma8b, Trp53bp1, App,
Gadd45a, Mapk8ip3, Imp3, Vps33a, Svop, Rpl26, P4htm, Morf4l1, Rrp15, ZNF780A, Cdadc1, Ilf3, Ap3m2, Eea1, Mdga1, Akt3, Ndufa9, Cend1, Clcn3, Lmtk3, Dync1li2, Marchf6, Cirsr, Gnl3l, Rab6b,
Flywch1, Pde6d, Ntpcr, Ppp1r1a, Rgs7, Aire, Elp3, Grn, Lca5, Sucla2, Ylpm1, Phactr3, Ttc1, Uchl3, Ryr2, Mast1, Cops6, Syngr1, Or4q3, Ank3, Uhmk1, Tcf25, Nr1i2, Ppp1r14c, Wdfy3,
Lnpep, Dynlrb1, Ip6k1, Dctn1, Arl2bp, Xiap, Cand1, Tradd, Ca8, Snrpn, Alg5, Tmem179, Dnm1l, Sdf4, Dok1, Uchl1, Chl1, Ubap2, Atp6v0a2, Tub, Atf4, Cct5, Dnlz, Pgk1, Mdh1,
Drap1, Ranbp1, Psmd2, Chgb, Map4k4, Kbtbd4, Smu1, Tbc1d9b, Rps11, Eef1a1, Mtmr4, Evl, Sympk, Ipo4, Nob1, Tmx2, Dnajc6, FAM127C, Phf12, Atrx, Ttc7, Prelid1, Mdp1, Pja1, Gstp1,
Plcd3, Zfp523, Rpl13a, Spock2, Got1, Acsl5, Ckap5, Prph, Syp, Cpe, Bex1, Plekhb2, Tle3, Zfyve16, Ercc1, Ptdss1, Tpd52l2, Ralgds, C6ORF222, Myh14, Ddhd1, Kif23, Smarcd3, Amd1, Arhgap21,
Dusp7, Pex16, Rpl19, Adamts16, Elavl2, Tcea2, Mapk8ip1, Hirip3, Dhx9, Birc2, Ckb, Nup160, Pip4k2b, Ggnbp2, Med19, Ccr10, Cd200r1l, Slc9a6, Phyhipl, Arid1a, Optc, C19ORF66, Nrg2, Adam15, Fga,
Unc13a, Atp6v1b2, C14ORF119, Zdhhc17, Bltp1, Rtn1, Chd5, Vcp, Banf1, Mea1, Dctn3, Eps15, Smap2, Mars1, Slc4a3, Pacc1, Tmem38a, Necap1, Bbs2, Peg3, Fbxo9, Stx12, Nudcd1, Pcsk1n, Mus81,
Scg5, Six1, Bin1, Prepl, Usp22, Usp9x, Krabd3, Sim2, Spryd3, Map3k12, Haus2, Sez6l, Syn1, Zscan22, Castor2, Brsk1, Glyr1, Zfyve27, Nicn1, Ppp2r5d, Tcf20, Noxa1, Dmac2, Pfkm, Ube2c,
Gabarapl1, Actr1b, Eif4a1, Gprasp1, Tspoap1, Hsp90aa1, Aip, Klhdc9, Tmem68, Usp29, Dip2b, Exoc3l, Megf8, Mtmr7, Ptprs, Sncb, Ppp2r2c, Atxn10, Kidins220, Maged1, Camk2b, Sparcl1, Sez6l2, Pcsk7, Nbea,
Ap3b2, Gdi1, Ap1g1, Thoc5, Eprs1, Selenow, Adcyap1r1, Gpr171, Gpi1, Atp8b2, Birc6, Phlda1, Idh3g, Tubb2a, Vtn, Pitpnm1, Rph3a, Sema4f, Smarca1, C1ORF210, Tubb3, Tafa5, Zfp462, Neu4, Scn2b,
Stard4, Aimp1, Trap1, Rbm34, Atp6v1g2, Tmem35a, Sorl1, Arl4c, Atxn7, Stmn2, Flna, Dnajc15, Csmd3, Matk, Eno2, Nsg1, Helz, Corin, Zcchc18, Fry, Rpl31, Ptprn, Ndrg3, Unc80, Gjb2

Gene set: r3 roof plate
